Neonatal progeroid syndrome
Homo sapiens, Enrichr library Rare Diseases AutoRIF ARCHS4 Predictions

Set type: genes associated with a disease
Resource: https://amp.pharm.mssm.edu/geneshot/

Genes (200):
UBTD1 LGALS1 CREB3L1 COL5A1 NFE2L1 CDC42EP1 CLMP COPZ2 SLC39A13 ZDHHC5 GCN1 RHOC KIF1C PTPN14 LRRC59 ADAM15 CD248 EIF3B NDST1 SNX33 RPN1 MXRA8 BCAR3 PCOLCE2 SLC39A7
GIPC1 CALR FKBP10 SND1 CLIC4 PKM BMP1 EFEMP2 SEC61A1 FKBP9 NACC1 LOXL1 SZRD1 NEK7 CAPN2 PALM2AKAP2 FBLN2 TAX1BP3 AP2M1 CAV1 MYH9 VCL ACTN4 MAPKAP1 SETD7
KIRREL1 MYO1C ANXA5 SURF4 RAB11FIP5 GALNT2 GAS6 EIF4G1 TPD52L2 MARVELD1 LTBP2 ANKRD52 BLTP2 PLOD1 CRIM1 CD151 EMP1 MYL9 MCAM LIMA1 AKT1S1 PXDN CENPB TSPAN4 ACTN1
GALNT10 VASN TNS3 LOX EXT2 TPM4 AC090094.1 LAMB2 EHD2 PSMD2 RAD23B MGAT4B IGFBP6 THBS1 ITGA3 UAP1 FOSL1 TMED9 FLNA EVC TMEM43 NRP1 P4HB OSMR INF2
CYFIP1 FSTL3 CAV2 TNFRSF12A LAMC1 RANGAP1 SMTN JCAD ADAMTS2 NT5E CALU TLN1 LAMA4 CCND1 EPHA2 COL6A1 RRAS DDR2 PLOD3 CAVIN1 CKAP4 AFAP1 CYTH3 SLC4A2 EXT1
MRC2 SLC12A4 IGFBP4 ANXA2 MICAL2 ADAM9 LASP1 VCP ADGRA2 CTNNA1 FLNB FRMD6 KDELR2 FSTL1 CNOT12 COL6A2 MMP14 HEG1 PIEZO1 UBE3C RRBP1 ABL1 VEGFC LAMB1 ITGB5
GPC1 SHC1 S100A16 GNG12 TUBB6 TEAD1 SDF4 COL6A3 LAMP1 RCN3 BCAR1 ASPH POFUT1 CDC42BPB CYB5R3 COPG1 MYOF KANK2 BOK LRP1 FN1 ITGB1 PXDC1 TRAM2 CDC37
SRPX PVR FLII DAPK3 PARVA TIMP2 TRIO COL4A2 GANAB SYDE1 ACO1 SERPINH1 WDR1 CRTAP CCDC80 COL12A1 LOXL2 NIBAN2 WNT5B RETSAT ICMT PLCB3 HDLBP CHPF2 LMNA
